vagus nerve development
Homo sapiens, Harmonizome dataset GO Biological Process Annotations 2025

The process whose specific outcome is the progression of the vagus nerve over time, from its formation to the mature structure. This nerve is primarily sensory but also has visceromotor components. It originates in the brain stem and controls many autonomic functions of the heart, lungs, stomach, pharynx, larynx, trachea, esophagus and other gastrointestinal tract components. It controls some motor functions such as speech. The sensory branches mediate sensation from the pharynx, larynx, thorax and abdomen; it also innervates taste buds in the epiglottis. (Gene Ontology, GO_0021564)

Link: http://amigo.geneontology.org/amigo/term/GO:0021564
Set type: biological process
Association: gene-biological process associations from curated gene annotations
Measurement: association by literature curation

Genes (1):
TBX1
